# endodermal digestive tract morphogenesis (GO:0061031)

Organism: Danio rerio
Source: FishEnrichr library GO Biological Process GeneRIF Predicted zscore
Set type: genes predicted for the term from their co-expression with genes already linked to it

Genes (121):
- actl6a (actin like 6A)
- ajuba (ajuba LIM protein)
- akap12b (A-kinase anchoring protein 12b)
- alcamb (activated leukocyte cell adhesion molecule b)
- amotl2a (angiomotin like 2a)
- apela (apelin receptor early endogenous ligand)
- arf1 (ARF GTPase 1)
- asb11 (ankyrin repeat and SOCS box containing 11)
- bmp2b (bone morphogenetic protein 2b)
- ccnd1 (cyclin D1)
- cdkn1ca (cyclin dependent kinase inhibitor 1Ca)
- cdx4 (caudal type homeobox 4)
- cenpw (centromere protein W)
- cers2b (ceramide synthase 2b)
- chrd (chordin)
- clcn2c (chloride voltage-gated channel 2c)
- crabp2b (cellular retinoic acid binding protein 2, b)
- ctcf (CCCTC-binding factor (zinc finger protein))
- cyp26a1 (cytochrome P450 family 26 subfamily A member 1)
- ddx27 (DEAD-box helicase 27)
- ddx39ab (DExD-box helicase 39Ab)
- dhfr (dihydrofolate reductase)
- dhx16 (DEAH-box helicase 16)
- dkc1 (dyskerin pseudouridine synthase 1)
- dkk1b (dickkopf WNT signaling pathway inhibitor 1b)
- dld (deltaD)
- dlx3b (distal-less homeobox 3b)
- dpy30 (dpy-30 histone methyltransferase complex regulatory subunit)
- dvl2 (dishevelled segment polarity protein 2)
- efnb2b (ephrin B2b)
- eif4ebp3l (eukaryotic translation initiation factor 4E binding protein 3, like)
- elavl1a (ELAV like RNA binding protein 1a)
- ephb4b (eph receptor B4b)
- esco2 (establishment of sister chromatid cohesion N-acetyltransferase 2)
- etv4 (ETS variant transcription factor 4)
- ezh2 (enhancer of zeste 2 polycomb repressive complex 2 subunit)
- fbl (fibrillarin rRNA 2'-O-methyltransferase)
- fgf4 (fibroblast growth factor 4)
- fgfr1a (fibroblast growth factor receptor 1a)
- foxi1 (forkhead box i1)
- foxi3a (forkhead box I3a)
- fzd7a (frizzled class receptor 7a)
- gar1 (GAR1 ribonucleoprotein)
- gata2a (GATA binding protein 2a)
- gata3 (GATA binding protein 3)
- gata5 (GATA binding protein 5)
- gata6 (GATA binding protein 6)
- gpc4 (glypican 4)
- gsc (goosecoid)
- gspt1l (G1 to S phase transition 1, like)
- hcfc1a (host cell factor C1a)
- hdac1 (histone deacetylase 1)
- her1 (hairy-related 1)
- her7 (hairy and enhancer of split related-7)
- her8a (hairy-related 8a)
- hes3 (hes family bHLH transcription factor 3)
- hes6 (hes family bHLH transcription factor 6)
- hspb1 (heat shock protein family B (small) member 1)
- id1 (inhibitor of DNA binding 1, HLH protein)
- igf2bp1 (insulin like growth factor 2 mRNA binding protein 1)
- irx7 (iroquois homeobox 7)
- ism1 (isthmin 1)
- kri1 (KRI1 homolog)
- lamb1a (laminin subunit beta 1a)
- leo1 (LEO1 component of Paf1/RNA polymerase II complex)
- lft1 (lefty1)
- lft2 (lefty2)
- meox1 (mesenchyme homeobox 1)
- metap2b (methionyl aminopeptidase 2b)
- msgn1 (mesogenin 1)
- myf5 (myogenic factor 5)
- nkx2.7 (NK2 transcription factor related 7)
- nog1 (noggin 1)
- nolc1 (nucleolar and coiled-body phosphoprotein 1)
- nom1 (nucleolar protein with MIF4G domain 1)
- nop10 (NOP10 ribonucleoprotein homolog (yeast))
- nucleolin (nucleolin multifunctional protein)
- olig4 (oligodendrocyte transcription factor 4)
- pcna (proliferating cell nuclear antigen)
- pes1 (pescadillo ribosomal biogenesis factor 1)
- pip5k1aa (phosphatidylinositol-4-phosphate 5-kinase, type I, alpha, a)
- pou5f3 (POU domain, class 5, transcription factor 3)
- qkia (QKI, KH domain containing, RNA binding a)
- rac1a (Rac family small GTPase 1a)
- rap1aa (RAP1A, member of RAS oncogene family a)
- rarab (retinoic acid receptor, alpha b)
- rax (retina and anterior neural fold homeobox)
- ror2 (receptor tyrosine kinase-like orphan receptor 2)
- ryk (receptor like tyrosine kinase)
- sae1 (SUMO1 activating enzyme subunit 1)
- sall4 (spalt-like transcription factor 4)
- selenoh (selenoprotein H)
- sfrp1a (secreted frizzled-related protein 1a)
- slc16a1b (solute carrier family 16 member 1b)
- slc43a1a (solute carrier family 43 member 1a)
- smarca4a (SWI/SNF related BAF chromatin remodeling complex subunit ATPase 4a)
- smo (smoothened, frizzled class receptor)
- snai1a (snail family zinc finger 1a)
- snu13b (SNU13 homolog, small nuclear ribonucleoprotein b (U4/U6.U5))
- snw1 (SNW domain containing 1)
- sox11a (SRY-box transcription factor 11a)
- sox19a (SRY-box transcription factor 19a)
- sox3 (SRY-box transcription factor 3)
- sox32 (SRY-box transcription factor 32)
- sp5l (Sp5 transcription factor-like)
- ssrp1a (structure specific recognition protein 1a)
- stm (starmaker)
- tbx16 (T-box transcription factor 16)
- tbxta (T-box transcription factor Ta)
- tdgf1 (teratocarcinoma-derived growth factor 1)
- tp53 (tumor protein p53)
- utp25 (UTP25 small subunit processor component)
- vangl2 (VANGL planar cell polarity protein 2)
- vgll4l (vestigial like 4 like)
- vox (ventral homeobox)
- vrtn (vertebrae development associated)
- wee1 (WEE1 G2 checkpoint kinase)
- wnt11 (wingless-type MMTV integration site family, member 11)
- wnt5b (wingless-type MMTV integration site family, member 5b)
- yap1 (Yes1 associated transcriptional regulator)
- ybx1 (Y box binding protein 1)
